THAP11 (THAP domain containing 11)
Homo sapiens, ChEA3 tissue library, heart

Content: genes co-expressed with the factor in samples of this tissue

Co-expressed genes (300):
THAP4, MRPS26, NR2F6, MRPS34, ZNF511, CDC34, IRF2BP1, HDHD5, LRRC47, TMEM203, CLPP, PDXP, MRPL28, PREB, SDHAF1, C19orf53, PMPCA, ZNF768, POLRMT, PTGES2, NUDT16L1, LRRC14, NOSIP, EIF3G, B4GAT1,
CTBP1, PUF60, ERI3, RPP25L, COQ8B, APBB1, ASB13, SIVA1, SCAND1, PSMB6, FIZ1, TAF6L, MCRS1, DHPS, REPIN1, TIMM17B, LRP3, RNF5, RBM42, HDAC5, GTPBP6, SMG5, TBL3, OXLD1, R3HCC1,
COA3, DOHH, ZNF787, MBD3, PPP1R37, POMGNT2, ABHD8, HSD17B10, MAF1, DHX30, CDK9, FBXL15, SLC33A2, RP5-1187M17.10, ISOC2, PPP1CA, POLD2, MCAT, UBL4A, LAGE3, METTL26, AURKAIP1, MRPS18A, UBL7, SELENOW,
EGLN2, CUEDC2, MRPL38, SF3B5, ZNF219, ANTKMT, ZFTRAF1, ERCC1, DNPEP, DUS1L, SSU72, SART1, PPP5C, ATG4D, NAXE, TMEM129, UCK1, TSSC4, PTDSS2, MRPL49, NELFB, NDUFB11, SNRNP25, LAMTOR1, FAM3A,
RGL2, PIN1, DYNC2I2, BABAM1, SNRPC, TNIP2, BCKDK, ENDOG, MRPL43, FPGS, MRPL34, ZNF853, AKR7A2, PWWP2B, DGCR6L, SPSB3, GPS1, RANGRF, DDT, MIGA2, ABHD17A, SGTA, TRIR, NOC2L, POLR2I,
RAB40C, ZBTB42, COA4, VPS4A, ALKBH5, HS6ST1, ZSCAN18, AAMP, TOM1, CCDC106, ARRDC1, C8orf82, BBLN, USF2, PRX, TUBB4B, FBXW5, TMEM201, MPND, REX1BD, ATP5MC2, PLEKHH3, XAB2, CD2BP2, ACOT8,
PPP2R1A, SELENOO, SAMD1, ADRM1, FASTK, TMEM205, SSNA1, RPS19BP1, KLHDC3, PSMC3, TPRN, CYC1, NDUFS8, MED25, CHMP1A, WRAP73, AIP, TLE2, POR, NDUFA11, ZBTB22, INTS11, JMJD7, WDR83OS, FKBP8,
SLC39A3, GPSM1, ZER1, EIF2B5, ABHD14A, ELP6, MAP2K2, TRAP1, ARF5, DDX28, IDH3G, ELAC2, ARPIN-AP3S2, SDR39U1, SHARPIN, BAP1, PPP1R26, EEFSEC, NT5C, RNF31, BCAT2, CIAPIN1, CHMP7, PRDX2, SNAPIN,
VPS28, DRG2, TUFM, PITHD1, OTUB1, PACS2, ZNF358, TUSC2, TUBGCP2, RNASEH2C, TRABD, APEH, STRN4, UBL5, P4HTM, MIB2, PFDN6, RABEP2, PAGR1, DUS3L, POLG, NFKBIL1, MTCH1, PEX16, CIAO2B,
PANK4, SERTAD3, INTS15, TPGS1, NUDC, IGHMBP2, SCRIB, ROGDI, HEXD, SCRN2, SLX9, ELP5, FLYWCH2, PRPF6, DMAC2, BAG6, REXO1, MRPS24, ARPC1A, BORCS6, MRPL57, NME3, KCTD2, CDIP1, NDUFB8,
FLOT1, GET4, ACTR1B, PMF1, NCKIPSD, MRPL12, EBP, MRPS12, TMEM186, ZMAT5, GTPBP3, GPKOW, EIF3K, UBB, URM1, TMED1, NRTN, ASPSCR1, BRAT1, HACL2, CIAO3, HSPBP1, JUP, C16orf86, ZNF865,
TRMU, IFRD2, CCS, ZNF444, MRPL20, TELO2, FRAT1, ALDH4A1, PGAP3, TMEM160, TAF6, SMYD5, DPP7, MIIP, CD320, DDX54, MRM1, BANF1, ZNF784, ATG4B, NDUFAF3, TEAD2, FASTKD4, NHP2, ECHS1
